Phenotype: Facial telangiectasia
Species: Homo sapiens
Database: Human Phenotype Ontology gene annotations
Description: Telangiectases (small dilated blood vessels) located near the surface of the skin of the face.
Identifier: HP:0007380
Synonyms: Facial telangiectatic vessels; Telangiectasia, facial
Parent terms: is a Telangiectasia of the skin
Child terms with annotated genes: Facial telangiectasia in butterfly midface distribution (2); Telangiectases of the cheeks (4)

Genes with this phenotype in their diseases (11):
- ACVRL1 (activin A receptor like type 1): telangiectasia, hereditary hemorrhagic, type 2 (OMIM:600376, 8/10)
- ARPC4 (actin related protein 2/3 complex subunit 4): developmental delay, language impairment, and ocular abnormalities (OMIM:620141, 2/7)
- ARX (aristaless related homeobox): Partington syndrome (ORPHA:94083, occasional)
- ATR (ATR checkpoint kinase): familial cutaneous telangiectasia and oropharyngeal predisposition cancer syndrome (OMIM:614564, 12/12)
- ATRX (ATRX chromatin remodeler): Neuroendocrine tumor of stomach (ORPHA:100075, very rare)
- OSBPL2 (oxysterol binding protein like 2): dyschromatosis, ichthyosis, deafness, and atopic disease (OMIM:621400, 2/2)
- SDHD (succinate dehydrogenase complex subunit D): Carcinoid syndrome (ORPHA:100093, occasional)
- SLC29A3 (solute carrier family 29 member 3): H syndrome (OMIM:602782, 10/18); H syndrome (ORPHA:168569, occasional)
- TTI1 (TELO2 interacting protein 1): neurodevelopmental disorder with microcephaly and movement abnormalities (OMIM:620445, 1/11)
- VPS53 (VPS53 subunit of GARP complex): pontocerebellar hypoplasia type 2E (OMIM:615851, 2/2)
- WNT10A (Wnt family member 10A): Schöpf-Schulz-Passarge syndrome (ORPHA:50944, very frequent)

Further genes annotated to more specific terms (6):
- BLM (BLM RecQ like helicase)
- CAST (calpastatin)
- GNPTAB (N-acetylglucosamine-1-phosphate transferase subunits alpha and beta)
- POLE (DNA polymerase epsilon, catalytic subunit)
- SLC2A10 (solute carrier family 2 member 10)
- SOX18 (SRY-box transcription factor 18)
